# AHR (aryl hydrocarbon receptor) (part 5 of 6)

Organism: Homo sapiens
Source: GTRD 20.06
Method: at least one ChIP-seq meta-cluster of the factor in the promoter, -1000 to +100 bp from the transcription start site

Bound genes, continued:
NCOA4, NCOA5, NCOA6, NCOA7, NCOR2, NCR3LG1, NCSTN, NDC1, NDC80, NDE1, NDEL1, NDFIP1, NDFIP2, NDFIP2-AS1, NDOR1, NDP-AS1, NDRG1, NDRG2, NDRG4, NDST1, NDST2, NDUFA1, NDUFA10, NDUFA11, NDUFA12,
NDUFA13, NDUFA2, NDUFA3, NDUFA5, NDUFA6, NDUFA6-DT, NDUFA7, NDUFA8, NDUFA9, NDUFAB1, NDUFAF1, NDUFAF2, NDUFAF3, NDUFAF4, NDUFAF5, NDUFAF6, NDUFAF7, NDUFAF8, NDUFB1, NDUFB11, NDUFB2, NDUFB3, NDUFB4, NDUFB5, NDUFB6,
NDUFB7, NDUFB8, NDUFB8P2, NDUFB9, NDUFC1, NDUFC2, NDUFC2-KCTD14, NDUFS1, NDUFS2, NDUFS3, NDUFS4, NDUFS5, NDUFS6, NDUFS7, NDUFS8, NDUFV1, NDUFV1-DT, NDUFV2, NDUFV2-AS1, NDUFV3, NEAT1, NEBL, NECAB3, NECAP1, NECAP2,
NECTIN1, NECTIN2, NECTIN3, NECTIN4, NEDD1, NEDD4, NEDD4L, NEDD9, NEGR1-IT1, NEIL1, NEIL2, NEIL3, NEK1, NEK10, NEK11, NEK2, NEK2-DT, NEK3, NEK4, NEK4P2, NEK5, NEK6, NEK7, NEK8, NEK9,
NELFA, NELFB, NELFCD, NELFE, NELL2, NEMF, NEMP1, NEMP2, NEMP2-DT, NEO1, NEPRO-AS1, NES, NET1, NEU1, NEU2, NEU3, NEURL1, NEURL2, NEURL3, NEURL4, NEUROD4, NEUROG2, NEUROG3, NF1, NF2,
NFASC, NFAT5, NFATC2, NFATC2IP, NFATC3, NFATC4, NFE2, NFE2L1, NFE2L1-DT, NFE2L2, NFE2L3, NFIA, NFIB, NFIB-AS1, NFIL3, NFKB1, NFKB2, NFKBIA, NFKBIB, NFKBID, NFKBIE, NFKBIL1, NFKBIZ, NFS1, NFX1,
NFXL1, NFYA, NFYB, NFYC, NGDN, NGEF, NGFR-AS1, NGLY1, NGRN, NHEJ1, NHERF1, NHERF2, NHLRC1, NHLRC2, NHLRC3, NHP2, NHS, NHSL1, NIBAN1, NIBAN2, NIBAN3, NICN1, NIF3L1, NIFK, NIFK-AS1,
NIFKP7, NIN, NINJ1, NINL, NIP7, NIPA1, NIPAL1, NIPAL2, NIPAL3, NIPAL4, NIPBL, NIPSNAP1, NIPSNAP2, NIPSNAP3A, NIPSNAP3B, NISCH, NIT1, NIT2, NKAIN1, NKAIN4, NKAP, NKAPD1, NKAPP1, NKD1, NKILA,
NKIRAS1, NKIRAS2, NKX2-1, NKX6-1, NLE1, NLGN1, NLGN2, NLK, NLRC4, NLRC5, NLRP12, NLRP2, NMBR, NMD3, NME1, NME1-NME2, NME2, NME3, NME6, NME7, NME9, NMI, NMNAT1, NMNAT2, NMNAT3,
NMRAL1, NMRAL2P, NMRK1, NMT1, NMT2, NNT, NOA1, NOAZFP, NOB1, NOBOX, NOC2L, NOC2LP1, NOC3L, NOC4L, NOCT, NOD2, NODAL, NOG, NOL10, NOL11, NOL12, NOL4, NOL4L, NOL4L-AS1, NOL6,
NOL7, NOL8, NOL9, NOLC1, NOM1, NOMO1, NOMO2, NOMO3, NONO, NOP16, NOP2, NOP53, NOP56, NOP58, NOP9, NOPCHAP1, NORAD, NOS3, NOSIP, NOSTRIN, NOTCH1, NOTCH2P1, NOTCH4, NOTO, NOTUM,
NOVA1, NOVA1-DT, NOVA2, NOX5, NOXA1, NOXO1, NOXRED1, NPAS1, NPAS2, NPAT, NPC1, NPC2, NPDC1, NPEPPS, NPEPPSP1, NPHP1, NPHP3, NPHP3-ACAD11, NPHS1, NPIPB2, NPL, NPLOC4, NPM1, NPM3, NPNT,
NPPB, NPR1, NPR3, NPRL2, NPRL3, NPSR1-AS1, NPTN, NPTX2, NPW, NPY1R, NQO1, NQO1-DT, NQO2, NQO2-AS1, NR1D1, NR1D2, NR1H2, NR1H3, NR1H5P, NR2C1, NR2C2, NR2C2AP, NR2F1-AS1, NR2F2, NR2F2-AS1,
NR2F6, NR3C1, NR3C2, NR4A1, NR4A2, NR4A3, NR6A1, NRAD1, NRARP, NRAS, NRAV, NRBF2, NRBP1, NRBP2, NRCAM, NRDC, NRDE2, NREP, NREPP2, NRF1, NRG2, NRG4, NRGN, NRIP1, NRK,
NRL, NRM, NRN1, NRP1, NRP2, NRSN2, NRSN2-AS1, NRTN, NRXN1, NRXN1-DT, NRXN2, NRXN3, NSA2, NSD1, NSD2, NSDHL, NSFL1C, NSG2, NSL1, NSMAF, NSMCE1, NSMCE1-DT, NSMCE2, NSMF, NSRP1,
NSUN2, NSUN3, NSUN4, NSUN5, NSUN6, NT5C, NT5C1A, NT5C2, NT5C3A, NT5C3B, NT5DC1, NT5DC3, NT5DC4, NTAN1, NTAN1P2, NTAQ1, NTHL1, NTM-AS3, NTMT1, NTN1, NTNG1, NTNG2, NTPCR, NTRK2, NTRK3,
NTSR1, NUAK2, NUB1, NUBP1, NUBP2, NUBPL, NUCB1, NUCB1-AS1, NUCB2, NUCKS1, NUCLEOLIN, NUDC, NUDCD1, NUDCD2, NUDCD3, NUDT1, NUDT13, NUDT15, NUDT16, NUDT16-DT, NUDT16L1, NUDT17, NUDT2, NUDT21, NUDT22,
NUDT3, NUDT4, NUDT5, NUDT6, NUDT7, NUDT8, NUDT9, NUF2, NUFIP1, NUFIP2, NUMA1, NUMBL, NUP107, NUP133, NUP153, NUP155, NUP160, NUP188, NUP205, NUP210, NUP210L, NUP210P1, NUP214, NUP35, NUP37,
NUP42, NUP43, NUP50, NUP50-DT, NUP54, NUP58, NUP62, NUP85, NUP88, NUP93, NUP93-DT, NUP98, NUPR1, NUS1, NUSAP1, NUTF2, NUTM2A-AS1, NUTM2B-AS1, NVL, NWD1, NXF1, NXN, NXPE3, NXT1, NXT2,
NYNRIN, OAF, OARD1, OAS3, OASL, OAT, OAZ1, OAZ2, OAZ3, OBI1, OBSCN-AS1, OBSL1, OCEL1, OCIAD1, OCIAD2, OCLN, ODAD1, ODAD2, ODAD3, ODAD4, ODAM, ODC1, ODF2, ODR4, OGA,
OGDH, OGDHL, OGFOD1, OGFOD2, OGFOD3, OGFR, OGG1, OGT, OIP5, OIP5-AS1, OLA1, OLFM1, OLFM2, OLFML2A, OLFML2B, OLFML3, OLIG3, ONECUT1, OPA1, OPA3, OPCML-IT1, OPN3, OPRL1, OPRM1, OPTN,
OR10U1P, OR13Z1P, OR1L8, OR1N1, OR2B11, OR2H1, OR4Q3, OR4X1, OR5P4P, OR6B1, OR7A11P, OR7A1P, OR7A5, OR7E14P, OR8G7P, ORAI1, ORAI2, ORAI3, ORC1, ORC2, ORC3, ORC4, ORC5, ORC6, ORMDL1,
ORMDL2, ORMDL3, OS9, OSBP, OSBP2, OSBPL10, OSBPL10-AS1, OSBPL11, OSBPL1A, OSBPL3, OSBPL6, OSBPL8, OSBPL9, OSCAR, OSCP1, OSER1, OSER1-DT, OSGEP, OSGEPL1, OSGEPL1-AS1, OSGIN1, OSGIN2, OSR2, OST4, OSTF1,
OSTM1, OTOP2, OTOR, OTOS, OTUB1, OTUB2, OTUD1, OTUD3, OTUD4, OTUD5, OTUD6B, OTUD6B-AS1, OTUD7B, OTULIN, OTULIN-DT, OTULINL, OTX1, OVCA2, OVGP1, OVOL1, OVOL1-AS1, OVOL2, OVOS2P, OXA1L, OXA1L-DT,
OXCT1, OXLD1, OXNAD1, OXR1, OXSM, OXSR1, P2RX1, P2RX4, P2RX6, P2RX7, P2RY1, P2RY2, P2RY6, P2RY8, P3H1, P3H2, P3H2-AS1, P4HA1, P4HA2, P4HB, P4HTM, PA2G4, PAAF1, PABPC1, PABPC1L,
PABPC3, PABPC4, PABPC4-AS1, PABPC4L, PABPN1, PACC1, PACRG, PACRG-AS1, PACRGL, PACS1, PACS2, PACSIN1, PACSIN2, PADI1, PADI2, PADI4, PAEP, PAEPP1, PAF1, PAFAH1B1, PAFAH1B3, PAFAH2, PAG1, PAGR1, PAH,
PAICS, PAIP1, PAIP2, PAIP2B, PAK1, PAK1IP1, PAK2, PAK4, PALB2, PALLD, PALM, PALS1, PALS2, PAM, PAM16, PAMR1, PAN2, PAN3, PANK1, PANK1-AS1, PANK2, PANK3, PANX1, PAOX, PAPOLG,
PAQR4, PAQR7, PAQR8, PAQR9, PAQR9-AS1, PARAIL, PARD3, PARD3B, PARD6A, PARD6B, PARGP1, PARK7, PARL, PARN, PARP1, PARP10, PARP11, PARP12, PARP16, PARP2, PARP3, PARP4, PARP6, PARP8, PARP9,
PARPBP, PARS2, PART1, PARVB, PASK, PATE2, PATJ, PATL2, PATZ1, PAWR, PAX8, PAX8-AS1, PAX9, PAXBP1, PAXBP1-AS1, PAXIP1, PAXIP1-DT, PBK, PBX1, PBX2, PBX4, PBXIP1, PC, PCAT18, PCAT19,
PCAT7, PCBD2, PCBP1, PCBP1-AS1, PCBP2, PCBP3, PCBP4, PCCA, PCCB, PCDH1, PCDH7, PCDH8, PCDH9, PCDHA13, PCDHB13, PCDHB3, PCDHGB2, PCDHGB4, PCDHGB8P, PCDHGC3, PCED1A, PCED1B, PCF11, PCGF1, PCGF3,
PCGF3-AS1, PCGF5, PCGF6, PCID2, PCIF1, PCK1, PCK2, PCLAF, PCLO, PCM1, PCMTD2, PCNA, PCNP, PCNT, PCNX1, PCNX2, PCNX3, PCNX4, PCNX4-DT, PCOLCE, PCOLCE-AS1, PCOTH, PCP4L1, PCSK1, PCSK4,
PCSK5, PCSK6, PCSK7, PCTP, PCYOX1, PCYOX1L, PCYT1A, PCYT2, PDAP1, PDCD10, PDCD11, PDCD2, PDCD2L, PDCD4, PDCD5, PDCD6, PDCD6IP, PDCD7, PDCL, PDCL3, PDE11A, PDE1B, PDE1C, PDE2A, PDE4A,
PDE4C, PDE4D, PDE4DIP, PDE4DIPP6, PDE5A, PDE6D, PDE7B, PDE7B-AS1, PDE8A, PDE9A, PDF, PDGFA, PDGFB, PDGFRA, PDHA1, PDHB, PDIA3, PDIA4, PDIA6, PDIK1L, PDK1, PDK2, PDLIM1, PDLIM2, PDLIM5,
PDLIM7, PDP1, PDP2, PDPK1, PDPR, PDPR2P, PDS5A, PDS5B, PDSS1, PDXDC1, PDXDC2P, PDXDC2P-NPIPB14P, PDXK, PDXP, PDXP-DT, PDZD11, PDZD2, PDZD7, PDZD9, PDZK1, PDZK1IP1, PDZRN3, PEAK1, PEBP1, PECAM1,
PECR, PEDS1, PEDS1-UBE2V1, PEF1, PEG10, PELATON, PELI2, PELI3, PELO, PELP1, PELP1-DT, PEPD, PER1, PER2, PER3, PERM1, PERP, PES1, PET100, PET117, PEX1, PEX10, PEX11A, PEX11B, PEX12,
PEX13, PEX14, PEX16, PEX19, PEX2, PEX26, PEX3, PEX39, PEX5, PEX6, PEX7, PFAS, PFDN1, PFDN2, PFDN4, PFDN4P1, PFDN5, PFDN6, PFKFB1, PFKFB2, PFKFB3, PFKFB3-AS1, PFKFB4, PFKL, PFKM,
PFN1, PFN2, PFN4, PGAM1P1, PGAM1P5, PGAM2, PGAM4, PGAM5, PGAP1, PGAP2, PGAP3, PGAP4, PGAP6, PGBD4, PGBD5, PGCKA1, PGD, PGF, PGK1, PGLS-DT, PGLYRP2, PGLYRP4, PGM2, PGM2L1, PGM3,
PGM5, PGM5P3-AS1, PGP, PGPEP1, PGR, PGRMC2, PGS1, PHACTR1, PHACTR2, PHACTR4, PHAF1, PHB1, PHB1P9, PHB2, PHC1, PHC2, PHC3, PHETA1, PHF1, PHF10, PHF11, PHF12, PHF13, PHF14, PHF19,
PHF2, PHF20, PHF20L1, PHF21A, PHF23, PHF3, PHF5A, PHF6, PHF7, PHF8, PHIP, PHKA1, PHKA2, PHKG1, PHKG2, PHLDA1, PHLDA1-AS1, PHLDB1, PHLDB2, PHLPP1, PHLPP2, PHOSPHO1, PHOSPHO2, PHOX2A, PHPT1,
PHRF1, PHTF1, PHTF2, PHYH, PHYHD1, PHYKPL, PI15, PI4K2A, PI4KA, PI4KAP1, PI4KB, PIAS1, PIAS2, PIAS3, PIAS4, PIBF1, PICALM, PICK1, PIDD1, PIERCE1, PIERCE2, PIEZO1, PIF1, PIGB, PIGBOS1,
PIGC, PIGF, PIGG, PIGK, PIGL, PIGM, PIGN, PIGO, PIGP, PIGQ, PIGS, PIGT, PIGU, PIGV, PIGW, PIGX, PIH1D1, PIH1D2, PIK3AP1, PIK3C2A, PIK3C2B, PIK3C2G, PIK3CA, PIK3CA-DT, PIK3CB,
PIK3CD, PIK3CD-AS2, PIK3CDP1, PIK3IP1, PIK3R1, PIK3R2, PIK3R3, PIK3R4, PIK3R5, PIKFYVE, PILRA, PIM1, PIM2, PIMREG, PIN1, PIN1-DT, PIN4, PINK1, PINLYP, PINX1, PIP, PIP4K2A, PIP4K2B, PIP4K2C, PIP4P1,
PIP4P2, PIP5K1A, PIP5K1B, PIP5K1C, PIP5KL1, PIPOX, PISD, PITPNA, PITPNC1, PITPNM1, PITPNM2, PITRM1, PITX1, PITX1-AS1, PITX3, PIWIL1, PIWIL2, PIWIL4-AS1, PJA1, PJA2, PJVK, PKD1, PKD1L2, PKD1P3, PKD1P6,
PKD2, PKD2L2, PKDCC, PKHD1L1, PKIA, PKIB, PKIG, PKLR, PKM, PKMYT1, PKN1, PKN3, PKNOX1, PKP1, PKP2, PKP3, PKP4, PKP4-AS1, PLA2G12A, PLA2G15, PLA2G4B, PLA2G4C, PLA2G4D, PLA2G4E, PLA2G4E-AS1,
PLA2G4F, PLA2G6, PLA2G7, PLAAT1, PLAAT3, PLAC1, PLAC8, PLAC8L1, PLAC9, PLAG1, PLAGL1, PLAGL2, PLAU, PLAUR, PLBD2, PLCB2, PLCB3, PLCB4, PLCD1, PLCD3, PLCE1, PLCE1-AS1, PLCG1, PLCG1-AS1, PLCH1,
PLCL2, PLCXD1, PLCXD2, PLCXD3, PLD1, PLD3, PLD6, PLEC, PLEKHA2, PLEKHA4, PLEKHA5, PLEKHA7, PLEKHA8, PLEKHA8P1, PLEKHB1, PLEKHB2, PLEKHD1, PLEKHF1, PLEKHF2, PLEKHG1, PLEKHG2, PLEKHG3, PLEKHG4, PLEKHG5, PLEKHG6,
PLEKHH1, PLEKHH2, PLEKHH3, PLEKHM1P1, PLEKHM3, PLEKHO1, PLEKHO2, PLEKHS1, PLGRKT, PLIN2, PLIN3, PLK1, PLK2, PLK3, PLOD1, PLOD2, PLOD3, PLP1, PLPBP, PLPP3, PLPP5, PLPP6, PLRG1, PLS1, PLSCR1,
PLSCR3, PLSCR4, PLTP, PLXDC1, PLXDC2, PLXNA1, PLXNA3, PLXNB1, PLXNB2, PLXNB3, PM20D1, PMAIP1, PMEL, PMEPA1, PMF1, PMF1-BGLAP, PMFBP1, PML, PMM1, PMPCA, PMPCB, PMS1, PMS2, PMS2CL, PMS2P3,
PMS2P4, PMVK, PNISR, PNKD, PNKP, PNLIPRP1, PNMA1, PNMA6E, PNN, PNO1, PNP, PNPLA1, PNPLA6, PNPLA7, PNPLA8, PNPO, PNPT1, PNRC1, PNRC1-DT, PNRC2, POC1A, POC1B-GALNT4, POC5, PODNL1, PODXL,
PODXL2, POFUT1, POFUT2, POFUT3, POFUT4, POGK, POGLUT1, POGLUT2, POGZ, POLA1, POLA2, POLB, POLD1, POLD2, POLD3, POLD4, POLDIP2, POLDIP3, POLE, POLE2, POLE3, POLE4, POLG, POLG-DT, POLG2,
POLH, POLI, POLK, POLL, POLM, POLN, POLQ, POLR1A, POLR1B, POLR1C, POLR1E, POLR1F, POLR1G, POLR1H, POLR1HASP, POLR2B, POLR2C, POLR2D, POLR2E, POLR2G, POLR2H, POLR2I, POLR2J, POLR2J4, POLR2K,
POLR2L, POLR2M, POLR3A, POLR3B, POLR3C, POLR3D, POLR3E, POLR3F, POLR3GL, POLR3K, POLRMTP1, POM121, POM121C, POM121L2, POMGNT2, POMP, POMT1, POMT2, POMZP3, PON2, POP1, POP4, POP5, POP7, POPDC3,
POR, PORCN, POT1, POTEF, POU2AF1, POU2F2, POU2F3, POU3F1, POU5F1, POU5F1P6, POU6F2, POU6F2-AS1, PPA1, PPA2, PPAN, PPAN-P2RY11, PPARD, PPARG, PPARGC1A, PPARGC1B, PPAT, PPCDC, PPCS, PPDPF, PPEF1-AS1,
PPFIA1, PPFIA1P1, PPFIA2, PPFIA2-AS2, PPFIA3, PPFIA4, PPFIBP1, PPFIBP2, PPHLN1, PPIA, PPIAP68, PPIB, PPIC, PPID, PPIE, PPIF, PPIG, PPIH, PPIL2, PPIL3, PPIL4, PPIL6, PPIP5K2, PPM1A, PPM1B,
PPM1D, PPM1E, PPM1F, PPM1H, PPM1J, PPM1L, PPM1N, PPME1, PPOX, PPP1CA, PPP1CB, PPP1CC, PPP1R10, PPP1R11, PPP1R12A, PPP1R12A-AS1, PPP1R12B, PPP1R12C, PPP1R13B, PPP1R13B-DT, PPP1R13L, PPP1R14B, PPP1R14B-AS1, PPP1R14C, PPP1R15A,
PPP1R15B, PPP1R16A, PPP1R18, PPP1R1A, PPP1R2, PPP1R21, PPP1R26, PPP1R26-AS1, PPP1R35, PPP1R35-AS1, PPP1R37, PPP1R3B, PPP1R3C, PPP1R3D, PPP1R3E, PPP1R3F, PPP1R42, PPP1R7, PPP1R8, PPP1R9A, PPP1R9B, PPP2CA, PPP2CB, PPP2R1A, PPP2R1B,
PPP2R2A, PPP2R2B, PPP2R2D, PPP2R3A, PPP2R3B, PPP2R3C, PPP2R5A, PPP2R5B, PPP2R5C, PPP2R5E, PPP3CA, PPP3CA-DT, PPP3CB, PPP3CB-AS1, PPP3CC, PPP3R1, PPP4C, PPP4R1, PPP4R2, PPP4R3A, PPP4R3B, PPP4R3B-DT, PPP4R4, PPP5D1P, PPP6C,
PPP6R1, PPP6R2, PPP6R3, PPRC1, PPT1, PPT2, PPT2-EGFL8, PPTC7, PPWD1, PQBP1, PRADC1, PRAG1, PRAMEF31P, PRAMENP, PRANCR, PRC1, PRCC, PRCP, PRDM1, PRDM10, PRDM10-DT, PRDM11, PRDM15, PRDM2, PRDM4,
PRDM6, PRDM6-AS1, PRDM7, PRDM9, PRDX1, PRDX2, PRDX3, PRDX4, PRDX5, PRDX6, PRECSIT, PRELID2, PRELID3A, PRELID3B, PRELID3BP5, PRELP, PREPL, PREX1, PRH1, PRH1-PRR4, PRICKLE1, PRICKLE2, PRICKLE2-AS3, PRICKLE2-DT, PRICKLE3,
PRIM1, PRIM2, PRIMPOL, PRKAA1, PRKAB1, PRKAB1-AS1, PRKAB2, PRKACA, PRKACB, PRKAG1, PRKAG2, PRKAR1A, PRKAR1B, PRKAR2B, PRKCA, PRKCB, PRKCD, PRKCE, PRKCH, PRKCH-AS1, PRKCI, PRKCSH, PRKCZ, PRKD1, PRKD2,
PRKD3, PRKD3-DT, PRKDC, PRKG1-AS1, PRKG2, PRKN, PRKRA, PRKRIP1, PRLHR, PRLR, PRMT1, PRMT2, PRMT2IP, PRMT3, PRMT5, PRMT5-DT, PRMT6, PRMT7, PRMT9, PRND, PRO1804, PROCA1, PROCR, PRODHLP, PROM2,
PRORP, PRORSD1P, PROSER1, PROSER2, PROSER3, PROX1-AS1, PRP4K, PRPF18, PRPF19, PRPF3, PRPF31, PRPF38A, PRPF38B, PRPF39, PRPF39-DT, PRPF4, PRPF40A, PRPF40B, PRPF6, PRPF8, PRPS1, PRPSAP1, PRPSAP2, PRR11, PRR12,
PRR13, PRR14, PRR14L, PRR15L, PRR18, PRR19, PRR29, PRR3, PRR4, PRRC1, PRRC2A, PRRC2B, PRRG2, PRRG4, PRRT1, PRRT1B, PRRT2, PRSS16, PRSS22, PRSS23, PRSS27, PRSS36, PRSS46P, PRSS58, PRSS8,
PRTFDC1, PRTG, PRUNE1, PRUNE2, PRXL2A, PRXL2B, PRXL2C, PSAPL1, PSAT1, PSCA, PSD, PSD2-AS1, PSD4, PSEN1, PSEN2, PSENEN, PSG6, PSIP1, PSKH1, PSKH2, PSMA1, PSMA2, PSMA3, PSMA3-AS1, PSMA4,
PSMA5, PSMA6, PSMA7, PSMB1, PSMB10, PSMB2, PSMB3, PSMB4, PSMB5, PSMB6, PSMB7, PSMC1, PSMC2, PSMC3, PSMC3IP, PSMC4, PSMC5, PSMC6, PSMD1, PSMD10, PSMD11, PSMD12, PSMD13, PSMD14, PSMD14-DT,
PSMD2, PSMD3, PSMD4, PSMD5, PSMD6, PSMD6-AS1, PSMD7, PSMD7-DT, PSMD8, PSMD9, PSME1, PSME2, PSME3, PSME3IP1, PSME4, PSMF1, PSMG1, PSMG2, PSMG3, PSMG3-AS1, PSMG4, PSORS1C1, PSPC1, PSPH, PSRC1,
PSTK, PTBP1, PTBP2, PTBP3, PTCD1, PTCD2, PTCD3, PTCH1, PTCSC2, PTDSS1, PTDSS2, PTEN, PTER, PTGDS, PTGER2, PTGER4, PTGES2, PTGES2-DT, PTGES3, PTGES3L, PTGES3L-AARSD1, PTGR2, PTGR3, PTGS1, PTH1R,
PTHLH, PTK2, PTK2B, PTK6, PTK7, PTMA, PTMS, PTOV1, PTOV1-AS1, PTP4A1, PTP4A2, PTPA, PTPDC1, PTPMT1, PTPN1, PTPN11, PTPN12, PTPN13, PTPN18, PTPN21, PTPN22, PTPN23, PTPN23-DT, PTPN3, PTPN4,
PTPN6, PTPN9, PTPRE, PTPRF, PTPRG-AS1, PTPRH, PTPRK, PTPRM, PTPRN, PTPRS, PTPRU, PTPRZ1, PTRH1, PTRH2, PTRHD1, PTTG1, PUDP, PUF60, PUM2, PUM3, PURA, PURB, PURG, PUS1, PUS10,
PUS7, PVT1, PWP1, PWWP2A, PWWP3A, PXDN, PXK, PXMP2, PXMP4, PXN, PXN-AS1, PXYLP1, PYCR1, PYCR2, PYCR3, PYGB, PYGL, PYGM, PYGO2, PYM1, PYURF, QARS1, QNG1, QPCT, QPCTL,
QRFP, QRICH1, QRICH2, QRSL1, QRSL1P2, QSOX1, QSOX2, QTGAL, QTMAN, QTRT2, R3HCC1, R3HCC1L, R3HDM1, R3HDM2, R3HDM2-DT, R3HDM4, R3HDML-AS1, RAB10, RAB11A, RAB11B, RAB11B-AS1, RAB11FIP1, RAB11FIP2, RAB11FIP3, RAB11FIP4,
RAB11FIP5, RAB14, RAB15, RAB17, RAB17-DT, RAB18, RAB19, RAB1A, RAB1B, RAB20, RAB22A, RAB23, RAB26, RAB27A, RAB27B, RAB28, RAB29, RAB2A, RAB2B, RAB30, RAB30-DT, RAB31, RAB33A, RAB33B, RAB33B-AS1,
RAB34, RAB35, RAB35-AS1, RAB36, RAB37, RAB39A, RAB39B, RAB3A, RAB3B, RAB3C, RAB3D, RAB3GAP1, RAB3GAP2, RAB3IP, RAB40B, RAB40C, RAB43, RAB4A, RAB4A-AS1, RAB4B, RAB5A, RAB5B, RAB6A, RAB6C-AS1, RAB7A,
RAB7B, RAB8A, RAB8B, RAB9A, RABAC1, RABEP1, RABEP2, RABEPK, RABGAP1, RABGAP1L, RABGAP1L-DT, RABGEF1, RABGGTA, RABGGTB, RABL2A, RABL2B, RABL3, RAC1, RACGAP1, RACK1, RAD1, RAD17, RAD18, RAD21, RAD21-AS1,
RAD21L1, RAD23A, RAD23B, RAD50, RAD51, RAD51-AS1, RAD51AP1, RAD51AP2, RAD51B, RAD51C, RAD52, RAD54B, RAD54L, RAD54L2, RAD9A, RAD9B, RADIL, RADX, RAE1, RAET1E-AS1, RAET1L, RAF1, RAG1, RAI1, RAI14,
RAI2, RALA, RALB, RALGAPA1, RALGAPA2, RALGDS, RALGPS1, RALY, RAMAC, RAMP1, RAMP3, RAN, RANBP1, RANBP10, RANBP17, RANBP2, RANBP3, RANBP3-DT, RANBP6, RANBP9, RANGAP1, RAP1B, RAP1GAP2, RAP1GAP2-AS1, RAP1GDS1,
RAP2A, RAP2B, RAP2C, RAP2C-AS1, RAPGEF2, RAPGEF3, RAPGEF5, RAPGEF6, RAPGEFL1, RAPH1, RARA, RARG, RARRES2, RARS1, RARS2, RASA1, RASA2, RASA3, RASA4, RASAL1, RASAL2, RASAL2-AS1, RASD2, RASEF, RASGEF1B,
RASGEF1C, RASGRF1, RASGRP1, RASGRP2, RASGRP3, RASIP1, RASL11B, RASSF1, RASSF1-AS1, RASSF2, RASSF3, RASSF3-AS1, RASSF4, RASSF5, RASSF7, RB1, RB1-DT, RBAK, RBAK-RBAKDN, RBBP4, RBBP5, RBBP6, RBBP7, RBBP8, RBBP8NL,
RBBP9, RBCK1, RBFA, RBFOX2, RBFOX3, RBIS, RBKS, RBL1, RBL2, RBM10, RBM11, RBM12, RBM12B, RBM12B-DT, RBM14, RBM14-RBM4, RBM15, RBM15-AS1, RBM15B, RBM17, RBM18, RBM19, RBM20, RBM22, RBM23,
RBM25, RBM26, RBM26-AS1, RBM27, RBM27-POU4F3, RBM28, RBM3, RBM33, RBM34, RBM38, RBM39, RBM4, RBM41, RBM42, RBM45, RBM47, RBM48, RBM4B, RBM5, RBM6, RBM7, RBM8A, RBMS1, RBMS2, RBMX,
RBMX2P1, RBMXL1, RBP4, RBP7, RBPJ, RBPJL, RBPMS, RBPMS-AS1, RBSN, RC3H1, RC3H1-DT, RC3H2, RCAN1, RCAN3, RCBTB1, RCBTB2, RCC1, RCC2, RCCD1, RCE1, RCHY1, RCL1, RCN1, RCN2, RCOR1,
RCOR2, RCOR3, RDH10, RDH10-AS1, RDH11, RDH13, RDH14, RDH16, RDX, REC8, RECQL, RECQL4, RECQL5, REEP1, REEP2, REEP3, REEP4, REEP5, REEP6, REG4, REL, REL-DT, RELA, RELB, RELCH,
RELL1, RELL2, RELN, RELT, REPIN1, REPS1, REPS2, RER1, RERE, RERG, RERGL, RESF1, REST, RETN, RETREG1, RETREG1-AS1, RETREG2, RETREG3, RETSAT, REV1, REV3L, REX1BD, REXO1, REXO2, REXO4,
REXO5, RF02164, RFC1, RFC2, RFC3, RFC4, RFC5, RFESD, RFK, RFNG, RFT1, RFTN1, RFWD3, RFX1, RFX2, RFX3, RFX4, RFX5, RFX5-AS1, RFX6, RFX7, RFXANK, RFXAP, RGL1, RGL2,
RGMA, RGMB, RGMB-AS1, RGPD8, RGS1, RGS10, RGS11, RGS12, RGS14, RGS16, RGS19, RGS2, RGS20, RGS22, RGS3, RGS5, RGS6, RGS9, RGS9BP, RHBDD1, RHBDD2, RHBDD3, RHBDF1, RHBDF2, RHBDL2,
RHBG, RHCE, RHEB, RHEBL1, RHEX, RHNO1, RHOA, RHOB, RHOBTB1, RHOBTB2, RHOBTB2-AS1, RHOBTB3, RHOC, RHOD, RHOF, RHOH, RHOQ, RHOT1, RHOT2, RHPN1, RHPN1-AS1, RHPN2, RIBC1, RIC8A, RIC8B,
RICTOR, RIDA, RIF1, RIGI, RILP, RILPL2, RIMKLA, RIMKLB, RIMOC1, RIMS3, RIN1, RIN2, RIN3, RING1, RINL, RINT1, RIOK1, RIOK2, RIOX1, RIOX2, RIPK1, RIPK2, RIPK3, RIPK4, RIPOR1,
RIPOR2, RIPOR3, RIPOR3-AS1, RIT1, RITA1, RLF, RLIG1, RLN2, RLN3, RMC1, RMDN1, RMDN2, RMDN3, RMI1, RMI2, RMND1, RMND5A, RMND5B, RMP24, RMP24P1, RMP64, RMRP, RN7SK, RN7SKP114, RN7SKP130,
RN7SKP16, RN7SKP175, RN7SKP190, RN7SKP220, RN7SKP234, RN7SKP239, RN7SKP276, RN7SKP299, RN7SKP37, RN7SKP38, RN7SKP44, RN7SKP53, RN7SKP8, RN7SL1, RN7SL121P, RN7SL162P, RN7SL181P, RN7SL198P, RN7SL2, RN7SL201P, RN7SL209P, RN7SL211P, RN7SL3, RN7SL308P, RN7SL30P,
RN7SL337P, RN7SL346P, RN7SL395P, RN7SL404P, RN7SL420P, RN7SL423P, RN7SL429P, RN7SL446P, RN7SL448P, RN7SL449P, RN7SL457P, RN7SL473P, RN7SL494P, RN7SL496P, RN7SL519P, RN7SL525P, RN7SL546P, RN7SL594P, RN7SL623P, RN7SL665P, RN7SL668P, RN7SL688P, RN7SL708P, RN7SL714P, RN7SL734P,
RN7SL736P, RN7SL774P, RN7SL784P, RN7SL832P, RN7SL863P, RNA5S11, RNA5S12, RNA5S17, RNA5SP101, RNA5SP124, RNA5SP130, RNA5SP152, RNA5SP160, RNA5SP162, RNA5SP165, RNA5SP179, RNA5SP194, RNA5SP204, RNA5SP21, RNA5SP245, RNA5SP272, RNA5SP283, RNA5SP293, RNA5SP318, RNA5SP384,
RNA5SP404, RNA5SP429, RNA5SP432, RNA5SP434, RNA5SP438, RNA5SP448, RNA5SP450, RNA5SP490, RNA5SP492, RNA5SP496, RNA5SP512, RNA5SP60, RNA5SP66, RNA5SP74, RNA5SP85, RNA5SP89, RNASE11, RNASE2, RNASE4, RNASEH1, RNASEH1-DT, RNASEH2A, RNASEH2B, RNASEH2C, RNASEK,
RNASEK-C17orf49, RNASEL, RNASET2, RND1, RND3, RNF10, RNF103, RNF103-CHMP3, RNF11, RNF113A, RNF114, RNF115, RNF121, RNF123, RNF126, RNF128, RNF13, RNF130, RNF135, RNF138, RNF138P2, RNF139, RNF139-DT, RNF14, RNF141,
RNF144B, RNF145, RNF146, RNF149, RNF150, RNF157, RNF157-AS1, RNF166, RNF167, RNF168, RNF175, RNF181, RNF182, RNF183, RNF185, RNF187, RNF19A, RNF19B, RNF20, RNF207, RNF208, RNF212, RNF213, RNF213-AS1, RNF214,
RNF216, RNF216P1, RNF217, RNF220, RNF222, RNF223, RNF224, RNF225, RNF24, RNF25, RNF26, RNF31, RNF32, RNF32-DT, RNF34, RNF38, RNF39, RNF4, RNF40, RNF41, RNF43, RNF44, RNF5, RNF6, RNF7,
RNF8, RNFT1, RNFT1-DT, RNFT2, RNGTT, RNH1, RNLS, RNMT, RNPC3, RNPC3-DT, RNPEPL1, RNPS1, RNU1-1, RNU1-103P, RNU1-108P, RNU1-115P, RNU1-125P, RNU1-134P, RNU1-154P, RNU1-33P, RNU1-38P, RNU1-39P, RNU1-91P, RNU1-93P, RNU11,
RNU2-10P, RNU2-17P, RNU2-19P, RNU2-2, RNU2-24P, RNU2-43P, RNU2-63P, RNU2-8P, RNU4-2, RNU4-60P, RNU4-77P, RNU4-82P, RNU4-89P, RNU4ATAC, RNU4ATAC12P, RNU4ATAC2P, RNU5A-8P, RNU5B-1, RNU5B-4P, RNU5D-1, RNU5E-1, RNU5E-6P, RNU6-1, RNU6-1008P, RNU6-1009P,
RNU6-1013P, RNU6-1067P, RNU6-1105P, RNU6-1109P, RNU6-1110P, RNU6-1112P, RNU6-1128P, RNU6-1158P, RNU6-1160P, RNU6-1172P, RNU6-1175P, RNU6-1201P, RNU6-1220P, RNU6-1241P, RNU6-1262P, RNU6-1276P, RNU6-1309P, RNU6-1324P, RNU6-144P, RNU6-163P, RNU6-170P, RNU6-173P, RNU6-197P, RNU6-2, RNU6-228P,
RNU6-237P, RNU6-243P, RNU6-253P, RNU6-274P, RNU6-27P, RNU6-288P, RNU6-296P, RNU6-304P, RNU6-316P, RNU6-324P, RNU6-337P, RNU6-339P, RNU6-369P, RNU6-398P, RNU6-40P, RNU6-41P, RNU6-42P, RNU6-430P, RNU6-450P, RNU6-482P, RNU6-497P, RNU6-514P, RNU6-518P, RNU6-530P, RNU6-563P,
RNU6-605P, RNU6-607P, RNU6-608P, RNU6-619P, RNU6-623P, RNU6-628P, RNU6-638P, RNU6-657P, RNU6-658P, RNU6-694P, RNU6-7, RNU6-716P, RNU6-728P, RNU6-740P, RNU6-744P, RNU6-778P, RNU6-793P, RNU6-8, RNU6-800P, RNU6-813P, RNU6-826P, RNU6-869P, RNU6-883P, RNU6-89P, RNU6-9,
RNU6-914P, RNU6-91P, RNU6-925P, RNU6-92P, RNU6-951P, RNU6-999P, RNU6ATAC, RNU6ATAC19P, RNU6ATAC32P, RNU6ATAC39P, RNU7-1, RNU7-102P, RNU7-107P, RNU7-115P, RNU7-140P, RNU7-14P, RNU7-156P, RNU7-181P, RNU7-193P, RNU7-194P, RNU7-195P, RNU7-19P, RNU7-27P, RNU7-54P, RNU7-65P,
RNU7-82P, RNVU1-14, RNVU1-15, RNVU1-18, RNVU1-19, RNVU1-2, RNVU1-21, RNVU1-22, RNVU1-27, RNVU1-28, RNVU1-2A, RNVU1-3, RNVU1-4, RNVU1-6, RNVU1-7, RNY1P16, RNY3P12, RNY4P30, RO60, ROBO1, ROBO3, ROCK1, ROCK1P1, ROCK2, ROGDI,
ROMO1, ROR1, ROR2, RORA, RORA-AS1, RORC, ROSSALIND, RP1, RP2, RP9, RP9P, RPA1, RPA2, RPA3, RPAIN, RPAP1, RPAP3, RPE, RPF1, RPF2, RPGR, RPGRIP1, RPGRIP1L, RPH3A, RPH3AL,
RPIA, RPL10, RPL10A, RPL10P15, RPL10P5, RPL11, RPL12, RPL12P3, RPL12P39, RPL13, RPL13A, RPL13P5, RPL13P8, RPL14, RPL15, RPL17, RPL17-C18orf32, RPL18, RPL18A, RPL18AP1, RPL18AP14, RPL19, RPL19P14, RPL19P18, RPL21,
RPL21P116, RPL21P117, RPL21P12, RPL21P122, RPL21P7, RPL21P95, RPL22, RPL22L1, RPL23, RPL23A, RPL23AP21, RPL23AP23, RPL23AP36, RPL23AP5, RPL23AP50, RPL23AP7, RPL23AP72, RPL23AP79, RPL23AP82, RPL23AP87, RPL24, RPL26, RPL26L1, RPL26L1-AS1, RPL26P23,
RPL26P8, RPL27, RPL27A, RPL27P4, RPL28, RPL29, RPL29P21, RPL29P34, RPL29P35, RPL3, RPL30, RPL30P12, RPL30P13, RPL31, RPL31P24, RPL31P46, RPL31P51, RPL32, RPL32P3, RPL32P30, RPL32P32, RPL34, RPL34-DT, RPL34P10, RPL34P18,
RPL34P5, RPL35, RPL35A, RPL35AP, RPL36, RPL36A, RPL36A-HNRNPH2, RPL36AL, RPL36AP21, RPL36P1, RPL36P7, RPL37, RPL37A, RPL37A-DT, RPL37AP9, RPL37P15, RPL37P20, RPL37P6, RPL38, RPL39, RPL39L, RPL3P4, RPL4, RPL41, RPL4P6,
RPL5, RPL5P7, RPL5P8, RPL6, RPL6P20, RPL6P24, RPL7, RPL7A, RPL7AP12, RPL7AP47, RPL7AP60, RPL7AP82, RPL7AP83, RPL7L1, RPL7L1P8, RPL7P30, RPL8, RPL9, RPLP0, RPLP1, RPLP2, RPN1, RPN2, RPP14, RPP21,
RPP25L, RPP30, RPP38, RPP38-DT, RPP40, RPPH1, RPRD1A, RPRD1B, RPRD2, RPRM, RPS10, RPS10-NUDT3, RPS11, RPS12, RPS13, RPS13P4, RPS14, RPS15, RPS15A, RPS15AP18, RPS15AP29, RPS16, RPS17, RPS17P7, RPS18,
RPS18P12, RPS19, RPS2, RPS20, RPS20P25, RPS21, RPS21-DT, RPS23, RPS24, RPS25, RPS26, RPS27, RPS27A, RPS27L, RPS28, RPS28P2, RPS29, RPS2P30, RPS3, RPS3A, RPS3AP18, RPS4X, RPS4XP16, RPS4Y1, RPS5,
RPS5P5, RPS6, RPS6KA1, RPS6KA2, RPS6KA3, RPS6KA4, RPS6KA5, RPS6KB1, RPS6KB2, RPS6KC1, RPS6KL1, RPS7, RPS7P3, RPS8, RPS9, RPSA, RPSAP31, RPSAP54, RPSAP64, RPTOR, RPUSD1, RPUSD2, RPUSD3, RPUSD4, RRAGA,
RRAGB, RRAGC, RRAGC-DT, RRAS, RRBP1, RREB1, RRM1, RRM2, RRM2B, RRM2P4, RRN3, RRN3P1, RRP1, RRP12, RRP15, RRP1B, RRP36, RRP7A, RRP7BP, RRP8, RRP9, RRS1, RRS1-DT, RSAD1, RSBN1,
RSBN1L, RSF1, RSKR, RSL1D1, RSL24D1, RSPH1, RSPH1-DT, RSPH14, RSPO2, RSPRY1, RSRC1, RSRC2, RSRP1, RSU1, RTBDN, RTEL1, RTEL1-TNFRSF6B, RTF1, RTF2, RTL10, RTL8C, RTL9, RTN2, RTN3, RTN4,
RTN4IP1, RTP2, RTP3, RTRAF, RTTN, RUBCN, RUBCNL, RUFY1, RUFY2, RUFY3, RUFY4, RUMY1, RUMY2, RUNDC1, RUNDC3A, RUNDC3B, RUNX1T1, RUNX2, RUNX3, RUSC2, RUSF1, RUSF1-DT, RUVBL1, RUVBL2, RWDD1,
RWDD2A, RWDD2B, RWDD3, RWDD3-DT, RWDD4, RXFP3, RXRA, RXRG, RXYLT1, RYK, RYR1, S100A1, S100A10, S100A11, S100A13, S100A14, S100A16, S100A2, S100A3, S100A4, S100A5, S100A7A, S100P, S100PBP, S1PR2,
SAAL1, SAC3D1, SACK1A, SACK1B, SACK1D, SACK1E, SACK1G, SACM1L, SACS, SAE1, SAFB, SAFB2, SAG, SAGE1, SALL2, SALL4, SAMD10, SAMD11, SAMD12, SAMD15, SAMD4A, SAMD4B, SAMM50, SAMTOR, SANBR,
SAP130, SAP18, SAP30, SAP30-DT, SAP30BP, SAP30L, SAP30L-AS1, SAPCD2, SAR1A, SAR1B, SARAF, SARDH, SARNP, SARS1, SARS2, SART1, SART3, SASH1, SASS6, SAT1, SAT1-DT, SAT2, SATB1, SATB2, SAV1,
SAXO1, SAXO2, SAXO4, SAXO6, SAYSD1, SBDSP1, SBF1, SBF2, SBK1, SBK2, SBNO1, SBNO1-AS1, SBNO2, SBSN, SC5D, SCAANT1, SCAF1, SCAF11, SCAI, SCAMP1, SCAMP1-AS1, SCAMP2, SCAMP3, SCAMP4, SCAMP5,
SCAND1, SCAND3, SCAND3-AS1, SCAP, SCAPER, SCARA3, SCARA5, SCARB1, SCARB2, SCARF2, SCARNA13, SCARNA16, SCARNA17, SCARNA18B, SCARNA2, SCARNA5, SCAT1, SCAT2, SCAT8, SCCPDH, SCD, SCFD1, SCFD2, SCG2, SCG3,
SCG5, SCG5-AS1, SCGB1D2, SCGB3A2, SCIN, SCLT1, SCLY, SCML2, SCML4, SCN1A, SCN3A, SCN4A, SCN4B, SCN5A, SCN8A, SCNN1A, SCNN1G, SCO1, SCO2, SCOC, SCP2, SCPEP1, SCRIB, SCRN2, SCRN3,
SCRT1, SCRT2, SCTR-AS1, SCUBE2, SCYL1, SCYL2, SCYL3, SDAD1, SDAD1P1, SDC1, SDC2, SDC4, SDCBP, SDCBP2, SDCBP2-AS1, SDE2, SDF2, SDF2L1, SDF4, SDHAF1, SDHAF2, SDHAF4, SDHAP1, SDHAP2, SDHAP3,
SDHAP4, SDHB, SDHC, SDHD, SDK1, SDK1-AS1, SDK2, SDR16C5, SDR39U1, SDR42E1, SDR42E2, SDSL, SEC11A, SEC11C, SEC13, SEC14L1, SEC14L2, SEC14L5, SEC14L6, SEC16A, SEC1P, SEC22A, SEC22B, SEC22C, SEC23A,
SEC23A-AS1, SEC23B, SEC23IP, SEC24A, SEC24B, SEC24B-AS1, SEC24C, SEC31A, SEC61A1, SEC61B, SEC61G, SEC61G-DT, SEC62, SEC63, SECISBP2, SECISBP2L, SECTM1, SEH1L, SEL1L, SEL1L2, SEL1L3, SELE, SELENBP1, SELENOH, SELENOI,
SELENOK, SELENOM, SELENON, SELENOO, SELENOOLP, SELENOT, SELENOW, SELL, SELPLG, SEM1, SEMA3B, SEMA3C, SEMA3D, SEMA3E, SEMA3F, SEMA4A, SEMA4B, SEMA4C, SEMA4D, SEMA4F, SEMA4G, SEMA5B, SEMA6A, SEMA6C, SEMA6D,
SEMA7A, SENP1, SENP2, SENP3, SENP5, SENP6, SENP7, SENP8, SEPHS1, SEPHS1P6, SEPSECS, SEPTIN1, SEPTIN10, SEPTIN11, SEPTIN12, SEPTIN2, SEPTIN4, SEPTIN4-AS1, SEPTIN5, SEPTIN6, SEPTIN7, SEPTIN7-DT, SEPTIN7P1, SEPTIN7P12, SEPTIN7P13,
SEPTIN7P2, SEPTIN7P9, SEPTIN9, SERAC1, SERBP1, SERF2, SERGEF, SERHL, SERHL2, SERINC3, SERINC4, SERINC5, SERP1, SERPINA1, SERPINA11, SERPINA2, SERPINA4, SERPINA5, SERPINB1, SERPINB6, SERPINB8, SERPINB9, SERPIND1, SERPINE1, SERPINE2,
SERPINF1, SERPINF2, SERPINH1, SERPINI1, SERTAD1, SERTAD2, SERTAD3, SERTAD3-AS1, SERTAD4, SESN1, SESN2, SESN3, SESTD1, SET, SETBP1, SETBP1-DT, SETD1A, SETD2, SETD3, SETD5, SETD6, SETD9, SETDB1, SETDB2, SETMAR,
SETX, SEZ6, SEZ6L2, SF1, SF3A3, SF3B1, SF3B2, SF3B3, SF3B4, SF3B5, SF3B6, SFI1, SFMBT2, SFN, SFPQ, SFR1, SFRP4, SFSWAP, SFT2D1, SFT2D3, SFTA3, SFTPB, SFTPC, SFXN1, SFXN2,
SFXN3, SFXN4, SFXN5, SGCA, SGCB, SGCE, SGF29, SGK1, SGK2, SGMS1, SGMS2, SGO1, SGO2, SGPL1, SGPP1, SGPP2, SGSM1, SGSM2, SGTA, SH2B1, SH2B2, SH2B3, SH2D3A, SH2D3C, SH2D4A,
SH2D4B, SH2D6, SH3BGR, SH3BGRL2, SH3BGRL3, SH3BP2, SH3BP4, SH3BP5, SH3BP5L, SH3GL1, SH3GLB2, SH3PXD2A-AS1, SH3PXD2B, SH3RF1, SH3RF2, SH3TC1, SH3YL1, SHANK2, SHANK2-AS3, SHARPIN, SHB, SHBG, SHC1, SHC4, SHCBP1,
SHCBP1L, SHE, SHF, SHFL, SHISA4, SHISA5, SHKBP1, SHLD2, SHLD3, SHMT1, SHMT2, SHOC1, SHOC2, SHPK, SHPRH, SHQ1, SHROOM2, SHROOM3, SHTN1, SIAE, SIAH1, SIAH2, SIDT2, SIGIRR, SIGLEC6,
SIGMAR1, SIKE1, SIL1, SIMC1, SIN3A, SIN3B, SIPA1, SIPA1L1, SIPA1L3, SIRAL1, SIRAL2, SIRPD, SIRT1, SIRT2, SIRT3, SIRT4, SIRT5, SIRT6, SIRT7, SIVA1, SIX1, SIX2, SIX4, SIX5, SKA1,
SKA2, SKA3, SKAP2, SKI, SKIC2, SKIC3, SKIC8, SKIDA1, SKIL, SKOR1-AS1, SKP1, SKP2, SLA, SLAIN1, SLAIN2, SLBP, SLC10A3, SLC10A7, SLC11A2, SLC12A1, SLC12A2, SLC12A2-DT, SLC12A4, SLC12A5, SLC12A5-AS1
